# GTP biosynthetic process

Organism: Candida albicans SC5314
Source: Gene Ontology annotations
Aspect: biological process
Evidence codes: IBA biological aspect of ancestor; IEA electronic annotation

The chemical reactions and pathways resulting in the formation of GTP, guanosine triphosphate.

Genes annotated directly (2):
- IMH3 (IMP dehydrogenase): involved in, IBA
- YNK1 (nucleoside diphosphate kinase): acts upstream of or within, IEA

Identifier: GO:0006183
Synonyms: GTP anabolism; GTP biosynthesis; GTP formation; GTP synthesis
Parent terms: is a nucleoside triphosphate biosynthetic process; is a purine ribonucleotide biosynthetic process; is a purine ribonucleoside triphosphate biosynthetic process; is a GTP metabolic process
